Mycobacterium Orotidine phosphate decarboxylase (MycB pyrF)
Therapeutic Target Database, literature-reported target

Gene: MycB pyrF
Synonyms: Orotidine 5'-phosphate decarboxylase; OMPdecase; OMPDCase; OMP decarboxylase
Class: Carbon-carbon lyase
EC number: EC 4.1.1.23
Function: Catalyzes the decarboxylation of orotidine monophosphate (OMP), producing uridine monophosphate (UMP).

Drugs by highest clinical status
Investigative: 6-aza-uridine monophosphate (inhibitor); Xanthosine-5'-monophosphate disodium salt (inhibitor); 6-amino-uridine monophosphate (inhibitor); Uridine-5'-Monophosphate (inhibitor); 6-Hydroxyuridine-5'-Phosphate (inhibitor)
